Organism: Mus musculus
Source: Enrichr library Allen Brain Atlas
Set type: genes expressed above or below the brain average in a brain structure
Resource: http://www.brain-map.org/

Up-regulated or higher (301):
A2m, Ablim1, Acmsd, Acot2, Acsbg1, Adamts10, Adamts13, Aff1, Alpk2, Als2, Antxrl, Dao, Aph1b, Appl2, Arap1, Arhgap31, Arhgap5, Arhgef37, Arl6ip6, Asph, Astn2, Atp2a3, Avpr1a, Awat1, B3galnt2,
B3gnt5, B4galt4, Boc, Bpifc, Btg1, C12ORF29, C16ORF95, C1ORF21, C3ORF58, C9ORF85, Cadm3, Calb2, Card6, Casq2, Casr, Catsper1, Cbll1, Cbln1, Cbln3, CCDC169-SOHLH2, CCL3L3, Cd207, Cdc42ep4, Cdh15, Cdk1,
Cdkn1b, Cenpp, Cep120, Cep295nl, Cep72, Cep76, Chd7, Cherp, Chn2, Chrdl1, CLCA4, Clec14a, Cnksr3, Col18a1, Coro2b, Coxfa4l2, Cradd, Creg1, Crhr1, Cxcr1, CXORF23, Cyth3, Dck, Ddx3y, Dgkd,
Dido1, Dipk1c, Dkk4, Dll4, Dnajc3, Dnali1, Dnase1, Dnm3, Dpep2, Dpf3, Dusp10, En2, Erc1, Exph5, Fam107a, Fam107b, Fam117a, Fgf7, Fosl1, Foxp4, Frem1, Fshr, Gabrr2, Galnt13, Gdf10,
Gli1, Gna13, Gng13, Gpr142, Gpr37l1, Gpr63, Gprc5c, Grid2, Grik2, Grin2c, Grm4, H4c16, Hbegf, Hcn4, Hdac10, Hepacam, Hif3a, Hipk2, Hk2, Hopx, Hsd11b1, Htr1b, Hunk, Dap, Ifnk,
Il16, Impdh1, Ints11, Itpripl2, Kcnc1, Kcnk1, Kcnn3, Kcnt1, KIAA1377, KIAA2026, Kitl, Klk4, Krt81, Krt84, Lcat, Lfng, Lgi4, Lgr4, Lhx1, LOC100507656, Lrrc63, Ltbp2, Max, Med1, Metrn,
Mmp10, Mmp24, Mmp25, Mpeg1, Mpzl1, Mrgprg, Mtus1, Mybpc1, Mybpc3, Nat8b-ps, Neurod1, Nkain4, Nlrp2, Nobox, Npb, Npbwr1, Nr2c2ap, Ntn1, Ntn3, Odf2, Opn3, Or1l8, OR3A3, Or4d5, Or5i1,
OR7C2, Or9a2, Paqr6, Pax6, Pcbp4, Pcdhgc3, Pcgf2, Pcp2, Pcsk6, Pdcl, Pde5a, Pde6h, Pepd, Phc2, Pi16, Pigg, Pikfyve, Pim1, Pirt, Pitpnm1, Piwil4, Pkd2l2, Pkp3, Pla2g2e, Plxdc1,
Pnma3, Pogk, Ppp6r2, Prex2, Prpf38b, Prss57, Psd2, Ptch1, Ptger1, Ptgfrn, Ptpn18, Ptprm, Ptprr, Ptprz1, Pxk, Radil, Rcor2, Rdh11, Reln, Rilp, Rims2, Rnf19b, Rnh1, Rprd1b, Rps6ka1,
Rps6kb2, Rrad, Rusc1, S1pr1, Sec24b, Sec31b, Selenom, Selenon, Sema4c, Sestd1, Sh2d4b, Slc1a6, Slc20a2, Slc22a4, Slc25a18, Slc35c1, Slc35d1, Slc41a3, Slc4a4, Slc7a7, Slc9a3, Slc9a5, Smad2, Smc3, Smpx,
Snrk, Specc1, Spink8, Sprr3, St3gal2, Stat4, Stk17b, Stk36, Strn3, Sun3, Tbc1d25, Tbpl2, Tbx3, Tchhl1, Tcp11x2, Tex261, Tfcp2l1, Them4, Timp4, Tjp2, Tmem204, Tmem225, Tmem80, Tmem89, Tnc,
Trim10, Trip6, Trpc3, TSSK1B, Uap1l1, Ube2l3, Ubn2, Vgll2, Vim, Wdr38, Wfdc5, Wiz, Wnt3, Wnt4, Wnt7a, Ythdc2, Zbtb46, Zfp296, Zfp560, Zfyve26, Zic1, Zic2, ZNF384, ZNF799, ZNF804B,
Zpbp

Down-regulated or lower (300):
Hectd2, Cog2, Cmpk1, ZNF773, Klhdc4, Atxn7l3b, N4bp2l1, Rpl8, Camk1d, Swi5, Ppia, Rogdi, Dus1l, Lime1, Agpat4, Khk, Tceal6, Nsun2, Rexo2, Enah, Fmo1, Tcea2, Dynll1, Lmbr1, Vti1b,
Scarb2, Wdr4, Aurka, Asphd2, Rpa3, Rgs4, Nle1, Eml2, Sugp2, Hap1, Fbxo32, Ssbp4, Hsf4, Adck1, Prkar1b, Pld3, Gpc3, Usp11, Cdkn2c, Mns1, Gpc1, Ccdc77, Carmil3, Pnoc, Cstf2,
Rin2, Cox7a2l, Cbln4, Pdlim7, Mrpl36, Gga2, Magi3, Thoc3, Tmem53, Frat1, Riok2, Wdr6, Brox, Rpl35, Trim63, Gabra3, Uhrf1, Pam, Ace, Rdx, Erh, KIAA1598, SERPINB4, Ccn4, Zdhhc20,
Homer2, Rbm3, Pla2g6, Marcksl1, Il31ra, Rps23, Begain, F8, Wdr47, Bin1, Trpc6, Rasgrf1, Mmachc, Clta, Neto1, Cib2, Pla2g15, Thap4, Itga2b, Sod1, Evl, Comt, Acer3, Med31, Sectm1b,
Fam20b, Arpc1a, Mycbp2, Dpcd, Fto, Exosc10, Rgs17, Klhl20, Akap10, Chst1, Rab27b, Sirt3, Htr2c, Carhsp1, Uchl1, Syngr3, Mest, Ftsj3, Nck2, Cpne6, Hook2, Irx3, Cyp51, Rps20, KIAA0895,
Nol6, Tmem179, Slc1a1, Rps24, Myh11, Rps15, Arr3, Cartpt, Ereg, Rhbdd2, Ddi2, Pus10, Tspan10, Adgrg1, Vstm2b, KIAA0020, Ids, Mageb16, Fbp1, Cacna1h, Nol3, Dnajc13, Tubg2, Abcd1, Pak3,
Rab23, Fstl5, Zfp410, Tspan17, Lmbrd1, Tor1aip2, Oprl1, Dync1li1, Cdk4, Agrn, Ndufb9, Gpx4, Isca1, Nudt1, Fbxo9, Rnf180, Slc6a7, Camta1, Plek2, Ezh1, Snapc1, Tro, Wee2, Slc25a12, Agbl4,
Robo1, Pcdh11x, Nudt15, Lingo1, Parvg, Rpl23, Ssh3, Hgsnat, Rabepk, Kcnt2, Resp18, Akt1, Drc3, Baiap2l1, Rpl35a, Bscl2, Copb1, Rpl6, Pcdh7, Sulf2, Rps8, Map2k4, Pip4k2a, Vwa5b2, Lrrc7,
Ica1l, Mtmr10, Sgsm1, Stmn1, Tmbim6, Exosc7, Morn3, Spats2, Wnt9a, Farp2, Isoc1, Tuba1b, Qrfpr, C1ORF54, Eef1g, Slc6a11, Fabp5, Ttc3, Pecr, Pank3, Nfx1, Il4, Hsd17b13, Csnk1e, Sorcs1,
Phka2, Erbb4, Vps37c, Itga10, Rps28, Lmna, Nop56, Necab2, Stk32c, Insyn2a, Atg16l2, Rps3, Csk, Txndc5, Ralyl, Prkrip1, Nrp2, Acp2, Egfl7, Zfand6, Sgsm2, Zdbf2, ZNF483, Dcxr, Rerg,
Prpf38a, Armcx1, Nsa2, Klhl21, Mapk8ip3, Nars2, Rps25, Chrm3, Rps16, Herc2, Cox7a2, Tbc1d14, Rps21, Adck5, Mmp12, Slc22a17, Sntg1, Aida, Pafah1b2, Mgat4c, Mtif2, Rrp7a, Mc4r, Hsp90ab1, Pth2r,
Slc9a1, Rcc1, N4bp2l2, Ssx2ip, Fdps, Hdac3, Nucb2, Mrpl30, Nudc, Anapc4, Clcf1, Slit2, Macc1, Nrsn1, Akap1, Crtac1, Memo1, L2hgdh, Ddhd1, Matk, Fabp3, Bend5, Atmin, Crem, Olfm2

Set: Folium-tuber vermis (VII), granular layer
